# fructose biosynthetic process

Organism: Drosophila melanogaster
Source: Gene Ontology annotations
Aspect: biological process
Evidence codes: IBA biological aspect of ancestor; IGI genetic interaction

The chemical reactions and pathways resulting in the formation of fructose, the ketohexose arabino-2-hexulose.

Genes annotated directly (4):
- Akr1B (Aldo-keto reductase 1B): involved in, IGI with CG10638 PMID:35687590
- Sodh1 (Sorbitol dehydrogenase 1): involved in, IGI with Sodh2 PMID:35687590; IGI with Sodh2 PMID:36827377; IBA
- CG10638 (uncharacterized protein): involved in, IGI with Akr1B PMID:35687590
- Sodh2 (Sorbitol dehydrogenase 2): involved in, IGI with Sodh1 PMID:35687590; IGI with Sodh1 PMID:36827377; IBA

Identifier: GO:0046370
Synonyms: fructose anabolism; fructose biosynthesis; fructose formation; fructose synthesis
Parent terms: is a fructose metabolic process; is a hexose biosynthetic process
